# PITX2 (paired like homeodomain 2)

Organism: Homo sapiens
Source: ChEA3 tissue library, heart
Content: genes co-expressed with the factor in samples of this tissue

Co-expressed genes (300):
MAB21L2, SPTBN2, HTR1E, NHERF1, FRZB, HAND1, RHOU, ASIC2, LHX2, CREB3L3, RPP25, GPRC5C, DRD2, HOXB5, KRT19, KRT24, DSG4, RSPO1, HOXB8, CPZ, RSPO4, PROK1, TMEM235, BNC1, IGF2,
TCEAL5, TMEM98, IGDCC3, UPK2, FOXF1, MAPK8IP2, MYRF, LRRN2, SERPINB9, SLC39A2, PSD, MCOLN3, NKX2-3, PMEL, SOWAHB, NME4, VWA5A, CRB2, STRA6, BMF, AMN, PCDH8, CYMP, PODXL, RBBP8NL,
PRDM6, SRC, FZD2, SOAT2, POU4F1, S100A10, CCNE1, DPEP1, GCGR, ATP7B, PRR5, CDKN1C, LUM, PCDHB5, QPRT, FGFR2, KRT8, CDH3, HNRNPA1P33, MDK, REC8, TMEM255A, MAGEL2, NCCRP1, SLC7A8,
GRHL3, NAALAD2, FGFR3, AKAP4, HNF4A, MBOAT4, TMEM37, DLX3, CDK4, NEU1, PARD6G, GREM2, MGAT3, SLC4A8, PTPRF, ARID3A, F7, ASH2L, STAC, SLC34A2, TUBB, NOL4L, LRFN1, SLC7A7, TRANK1,
CACNG4, MDFI, KEL, SACK1H, BMP4, FBXO10, LRRC1, AMHR2, IPO5P1, SUFU, C2orf72, GNPDA1, AKR1D1, SSBP3, IGDCC4, CYB5R2, ENTPD8, EEIG1, ITM2C, KHSRP, LLGL2, ASXL1, HDAC2, MAGED1, B4GALNT4,
SERPINE3, CAMSAP3, IGF2BP2, CBX1, CFDP1, MAGED4B, CELF3, SLC2A1, HNRNPA0, SV2A, GYG2, SSC4D, SLC39A5, NYNRIN, AC243734.1, HSD17B14, NPC2, DSG2, ANXA8, RBM15B, ZNF311, TRIM6, CCDC42, KDELR1, KRT16P2,
SMO, FBXO17, GATA5, ERP29, SLC16A3, EFNB3, SLC5A12, MOV10, MEIS3, HOXB6, SDK1, MYO5B, LRRTM1, NECTIN2, FZD8, PGAP6, TM9SF4, TSPYL3, TLE1, PCDHA11, NME8, PANX2, ARF3, FSCN1, NF1P8,
SLC25A13, BICDL1, RAB11FIP3, BRD8, KRT222, KRT19P1, PCDHA7, GAP43, CDC42BPG, MTG1, CACNB3, SNX2, HIC2, TMEM88, BLMH, USP27X, RPL14, NHERF4, PHF23, HNRNPUL1, OLFML3, PAK4, IGLON5, GAREM2, KANK4,
UBA1, GSTA2, NDST3, DENND1A, STX18, FOXP4, IFT52, URAD, PABPC1L, TTLL4, APOC1, APOA1, SF3B2, ACIN1, FAM171A1, IST1, ANP32B, PTBP1, CGN, SCRN1, CPSF1, HNRNPA3, NECTIN4, SEZ6L2, ELOVL6,
EZR, MYO6, FBLN1, CYB5D1, WHRN, ABCF1, DLX4, STX3, NRM, EFNA2, FARP1, DMRTC1B, COPG2, CSRP2, DBN1, HAPLN4, EIF3F, HMGN1, LRRC42, LDOC1, FAAH, NT5DC2, CPXM1, CUL7, CTSV,
PKDCC, ARSI, SPRING1, SOX12, DZIP1, HNRNPM, MEX3A, PAPSS1, SKP2, KHDRBS1, PTMS, RNASEH1P1, TPT1, PBX2, CLSTN3, SEC61B, SOWAHA, PCDHA10, ZNF618, SAE1, CORO1B, SLC44A4, YKT6, FUS, PHGDH,
AMOT, GJB1, SEPTIN9, LGALS2, EFNA4, EDC3, SNRNP200, GGT1, VAV2, RPL10A, BASP1, PCDHB2, LPAR2, SHTN1, CLDN15, TRAPPC2L, PTK7, SND1, CYP2W1, EEF1B2, RABL6, APEX1, PCDHA12, SLC22A17, AMDHD2
